microRNA set: positive regulation of cardiac muscle hypertrophy (GO:0010613)
Species: Homo sapiens
Database: miEAA, GO Annotations indirect mature

microRNAs (463):
hsa-miR-365a-5p, hsa-miR-30b-5p, hsa-miR-519b-3p, hsa-miR-33a-5p, hsa-miR-3929, hsa-miR-223-3p, hsa-miR-6794-5p, hsa-miR-4451, hsa-miR-155-5p, hsa-miR-7-5p, hsa-miR-6779-5p, hsa-miR-32-5p, hsa-miR-126-3p, hsa-miR-146a-5p, hsa-miR-7850-5p, hsa-miR-374c-5p, hsa-miR-6499-3p, hsa-miR-6811-3p, hsa-miR-4486, hsa-miR-499b-3p, hsa-miR-19a-3p, hsa-miR-503-5p, hsa-miR-1284, hsa-miR-6821-5p, hsa-miR-4468,
hsa-miR-4455, hsa-miR-7847-3p, hsa-miR-106b-5p, hsa-miR-302a-5p, hsa-miR-4766-3p, hsa-miR-548aj-5p, hsa-miR-3689b-3p, hsa-miR-1976, hsa-miR-548h-5p, hsa-miR-1225-5p, hsa-miR-30c-1-3p, hsa-miR-3137, hsa-miR-4703-5p, hsa-miR-30e-5p, hsa-miR-367-3p, hsa-miR-6747-3p, hsa-miR-548ay-5p, hsa-miR-5690, hsa-miR-1277-5p, hsa-miR-4458, hsa-miR-644a, hsa-miR-483-5p, hsa-miR-2052, hsa-miR-4284, hsa-miR-520c-3p,
hsa-miR-1268a, hsa-miR-129-5p, hsa-miR-548a-5p, hsa-miR-3122, hsa-miR-548ad-5p, hsa-miR-449b-3p, hsa-miR-548av-5p, hsa-miR-515-5p, hsa-miR-6780b-5p, hsa-miR-548g-5p, hsa-miR-6870-5p, hsa-miR-125b-5p, hsa-miR-4430, hsa-miR-4322, hsa-miR-708-5p, hsa-miR-200c-3p, hsa-miR-6783-5p, hsa-miR-6889-5p, hsa-miR-548as-5p, hsa-miR-6840-3p, hsa-miR-6851-5p, hsa-miR-10a-3p, hsa-miR-548o-5p, hsa-miR-199a-3p, hsa-miR-363-3p,
hsa-miR-548d-5p, hsa-miR-6079, hsa-miR-299-3p, hsa-miR-4272, hsa-miR-149-3p, hsa-miR-26a-5p, hsa-miR-3197, hsa-miR-4295, hsa-miR-3925-5p, hsa-miR-1298-5p, hsa-miR-1468-3p, hsa-miR-4513, hsa-miR-488-5p, hsa-miR-4659b-5p, hsa-miR-499a-3p, hsa-miR-485-5p, hsa-miR-130b-5p, hsa-miR-125a-5p, hsa-miR-6857-3p, hsa-miR-3924, hsa-miR-2355-3p, hsa-miR-128-3p, hsa-miR-4478, hsa-miR-4775, hsa-miR-6819-3p,
hsa-miR-6883-5p, hsa-miR-1-3p, hsa-miR-8054, hsa-miR-1301-3p, hsa-miR-3666, hsa-miR-6086, hsa-miR-8485, hsa-miR-221-5p, hsa-miR-555, hsa-miR-520d-5p, hsa-miR-4439, hsa-miR-302e, hsa-let-7d-5p, hsa-miR-302a-3p, hsa-miR-15b-5p, hsa-miR-1268b, hsa-miR-373-3p, hsa-let-7a-5p, hsa-miR-500a-3p, hsa-miR-4696, hsa-miR-421, hsa-miR-190a-3p, hsa-miR-512-3p, hsa-miR-6817-5p, hsa-miR-660-3p,
hsa-miR-5695, hsa-miR-6855-3p, hsa-miR-3927-3p, hsa-miR-30b-3p, hsa-miR-6777-5p, hsa-miR-4501, hsa-miR-6516-5p, hsa-miR-6074, hsa-miR-625-3p, hsa-miR-6800-3p, hsa-miR-92b-3p, hsa-miR-29a-5p, hsa-let-7f-5p, hsa-miR-7156-5p, hsa-miR-4727-5p, hsa-miR-8073, hsa-miR-519e-5p, hsa-let-7b-5p, hsa-miR-340-5p, hsa-miR-223-5p, hsa-miR-92a-3p, hsa-miR-7154-5p, hsa-miR-6847-3p, hsa-miR-3123, hsa-miR-30a-5p,
hsa-miR-3065-5p, hsa-miR-28-5p, hsa-miR-129-1-3p, hsa-miR-511-3p, hsa-miR-7159-5p, hsa-miR-130a-3p, hsa-miR-150-5p, hsa-miR-135a-5p, hsa-miR-148b-3p, hsa-miR-196b-3p, hsa-miR-379-3p, hsa-miR-6780a-5p, hsa-miR-7106-5p, hsa-miR-3189-3p, hsa-miR-4662a-3p, hsa-miR-195-5p, hsa-miR-20b-3p, hsa-miR-4273, hsa-miR-130b-3p, hsa-miR-9500, hsa-miR-134-5p, hsa-miR-129-2-3p, hsa-miR-638, hsa-miR-6799-5p, hsa-miR-93-3p,
hsa-miR-7845-5p, hsa-miR-6073, hsa-miR-302c-3p, hsa-miR-6513-5p, hsa-miR-6507-5p, hsa-miR-98-5p, hsa-miR-30a-3p, hsa-miR-4328, hsa-miR-505-3p, hsa-miR-203a-3p, hsa-miR-4769-3p, hsa-miR-377-5p, hsa-miR-3913-5p, hsa-miR-21-5p, hsa-miR-1279, hsa-miR-216b-5p, hsa-miR-647, hsa-miR-4659a-5p, hsa-miR-548au-5p, hsa-miR-4723-3p, hsa-miR-3177-5p, hsa-miR-4671-3p, hsa-miR-874-3p, hsa-miR-4500, hsa-let-7e-5p,
hsa-miR-335-5p, hsa-miR-507, hsa-miR-144-5p, hsa-miR-519c-3p, hsa-miR-4776-3p, hsa-miR-297, hsa-miR-4728-5p, hsa-miR-450b-5p, hsa-miR-193b-3p, hsa-miR-136-5p, hsa-miR-5011-5p, hsa-miR-20a-3p, hsa-miR-24-3p, hsa-miR-548k, hsa-miR-483-3p, hsa-miR-10b-5p, hsa-miR-202-3p, hsa-miR-455-3p, hsa-miR-448, hsa-miR-6809-5p, hsa-miR-199a-5p, hsa-miR-7111-5p, hsa-miR-4533, hsa-miR-19b-1-5p, hsa-miR-1249-5p,
hsa-miR-147a, hsa-miR-548ap-5p, hsa-miR-4536-5p, hsa-miR-6507-3p, hsa-miR-4296, hsa-miR-577, hsa-miR-3689c, hsa-miR-3689a-3p, hsa-miR-5007-3p, hsa-miR-362-3p, hsa-miR-302b-3p, hsa-miR-371b-5p, hsa-miR-1343-5p, hsa-miR-567, hsa-miR-6785-5p, hsa-miR-4720-3p, hsa-let-7g-5p, hsa-miR-3154, hsa-miR-7160-5p, hsa-miR-300, hsa-miR-6797-5p, hsa-miR-6800-5p, hsa-miR-6077, hsa-miR-30d-5p, hsa-miR-4799-5p,
hsa-miR-7852-3p, hsa-miR-3652, hsa-miR-190b-5p, hsa-miR-548p, hsa-miR-664a-3p, hsa-miR-6768-3p, hsa-miR-25-3p, hsa-miR-939-5p, hsa-miR-6867-5p, hsa-miR-3911, hsa-miR-4722-3p, hsa-miR-19a-5p, hsa-miR-548ae-5p, hsa-miR-548l, hsa-miR-369-5p, hsa-miR-584-5p, hsa-miR-6081, hsa-miR-16-5p, hsa-miR-548c-5p, hsa-miR-4723-5p, hsa-miR-5698, hsa-miR-506-3p, hsa-miR-6134, hsa-miR-520e-3p, hsa-miR-3908,
hsa-miR-7851-3p, hsa-miR-301a-3p, hsa-miR-3164, hsa-miR-133a-3p, hsa-miR-548aq-5p, hsa-miR-5589-3p, hsa-miR-302d-3p, hsa-miR-27a-3p, hsa-miR-17-3p, hsa-miR-654-3p, hsa-miR-548j-5p, hsa-miR-615-3p, hsa-miR-548ar-5p, hsa-miR-30c-5p, hsa-miR-4687-5p, hsa-miR-3118, hsa-miR-433-3p, hsa-miR-519a-3p, hsa-miR-6514-3p, hsa-miR-192-5p, hsa-miR-4495, hsa-miR-365b-5p, hsa-miR-331-3p, hsa-miR-6779-3p, hsa-miR-7977,
hsa-miR-524-5p, hsa-miR-1273h-5p, hsa-miR-124-3p, hsa-miR-4271, hsa-miR-372-3p, hsa-miR-138-5p, hsa-miR-4753-5p, hsa-miR-4649-3p, hsa-miR-1303, hsa-miR-1228-3p, hsa-miR-139-5p, hsa-miR-576-5p, hsa-miR-484, hsa-miR-411-3p, hsa-miR-1253, hsa-miR-4252, hsa-miR-590-3p, hsa-miR-375-3p, hsa-miR-4729, hsa-miR-4473, hsa-miR-6515-5p, hsa-miR-4662a-5p, hsa-miR-26b-5p, hsa-miR-30c-2-3p, hsa-miR-548b-5p,
hsa-miR-3529-5p, hsa-miR-4804-3p, hsa-miR-887-5p, hsa-let-7i-5p, hsa-miR-8060, hsa-miR-6831-5p, hsa-miR-3941, hsa-miR-6770-5p, hsa-miR-6738-3p, hsa-miR-6820-3p, hsa-miR-548f-5p, hsa-miR-31-5p, hsa-miR-516b-5p, hsa-miR-1225-3p, hsa-miR-4505, hsa-miR-18b-5p, hsa-miR-520f-3p, hsa-miR-382-5p, hsa-miR-5787, hsa-miR-211-3p, hsa-miR-3128, hsa-miR-96-3p, hsa-miR-4711-3p, hsa-miR-29a-3p, hsa-miR-3175,
hsa-miR-648, hsa-miR-4661-5p, hsa-miR-1305, hsa-miR-454-3p, hsa-miR-1229-5p, hsa-miR-519d-5p, hsa-miR-5001-3p, hsa-miR-548y, hsa-miR-139-3p, hsa-miR-149-5p, hsa-miR-5093, hsa-miR-4475, hsa-miR-585-3p, hsa-miR-6880-5p, hsa-miR-5581-3p, hsa-miR-4650-3p, hsa-miR-6769b-3p, hsa-miR-4725-3p, hsa-miR-214-5p, hsa-miR-5196-3p, hsa-miR-6872-3p, hsa-miR-655-3p, hsa-miR-584-3p, hsa-miR-548bb-5p, hsa-miR-185-5p,
hsa-miR-218-5p, hsa-miR-1236-3p, hsa-miR-580-3p, hsa-miR-3136-5p, hsa-miR-6765-5p, hsa-miR-6842-3p, hsa-miR-759, hsa-miR-7515, hsa-miR-6804-3p, hsa-miR-5193, hsa-miR-19b-3p, hsa-miR-339-5p, hsa-miR-670-3p, hsa-miR-122-5p, hsa-miR-301b-3p, hsa-miR-6788-5p, hsa-let-7c-3p, hsa-miR-3688-3p, hsa-miR-4265, hsa-miR-665, hsa-miR-5590-5p, hsa-miR-33b-5p, hsa-miR-4753-3p, hsa-miR-5701, hsa-miR-329-3p,
hsa-miR-6727-3p, hsa-miR-548ab, hsa-miR-619-3p, hsa-miR-4443, hsa-miR-200b-3p, hsa-miR-4778-5p, hsa-miR-3689d, hsa-miR-6515-3p, hsa-miR-4670-3p, hsa-miR-6884-5p, hsa-miR-559, hsa-miR-6877-3p, hsa-miR-1185-5p, hsa-miR-548aw, hsa-miR-589-3p, hsa-miR-892a, hsa-miR-6739-3p, hsa-miR-539-5p, hsa-miR-148a-3p, hsa-miR-5706, hsa-miR-548w, hsa-miR-4789-5p, hsa-miR-190a-5p, hsa-miR-3942-5p, hsa-miR-379-5p,
hsa-miR-4789-3p, hsa-miR-4747-5p, hsa-miR-676-3p, hsa-miR-574-5p, hsa-miR-142-3p, hsa-miR-215-5p, hsa-miR-520b-3p, hsa-miR-3680-3p, hsa-miR-548i, hsa-miR-671-5p, hsa-miR-520a-3p, hsa-miR-4710, hsa-miR-548o-3p, hsa-miR-4433b-3p, hsa-miR-1323, hsa-miR-548am-5p, hsa-miR-6728-3p, hsa-miR-5196-5p, hsa-let-7c-5p, hsa-miR-377-3p, hsa-miR-19b-2-5p, hsa-miR-548ak, hsa-miR-15a-5p, hsa-miR-132-3p, hsa-miR-6828-5p,
hsa-miR-380-3p, hsa-miR-557, hsa-miR-520d-3p, hsa-miR-450a-1-3p, hsa-miR-548x-5p, hsa-miR-145-5p, hsa-miR-4782-5p, hsa-miR-4716-3p, hsa-miR-3183, hsa-miR-4777-3p, hsa-miR-6771-3p, hsa-miR-603, hsa-miR-1294
